Gene list: SRC
Organism: Homo sapiens
Source: Enrichr library KEA 2015
Set type: substrates of a kinase
Resource: http://amp.pharm.mssm.edu/Enrichr

Genes (259):
PELP1, STAT1, DOK2, HINT1, SHC3, CDH5, SH3PXD2A, AGTR1, EMB, PTPN6, ARHGEF4, DLG4, CDCP1, WWOX, CYP19A1, NOXA1, CAV1, EZR, FER, BMX, G3BP1, SRC, KHDRBS3, RHOU, VAV1,
FLOT1, SYK, GRIN2B, CTTN, CCDC88A, CDC42, CBLC, IKBKB, AKAP8, NDFIP2, VCL, NTRK1, PIK3R1, FLT4, MET, HLA-B, GJA1, RHBG, ENO1, PLD2, CD79A, SRRT, RET, DAG1, MEGF10,
EFNB1, EGFR, SH3BP2, ARHGAP5, GAB1, CTNNB1, MAPK8IP3, LRP1, KCNB1, STAT3, SF3B2, ASAP1, NFKBIA, EWSR1, PDK1, CFL1, UNC5C, GTF2I, DAB1, CASP8, MYLK, CDK1, TXK, MMP14, SLC25A4,
MUC1, ARHGDIA, TGM2, GUCY1B1, RBM10, ARAP3, KRT19, GRIK2, STAT5A, ATP2B4, NECTIN2, ITGB7, BCLAF1, ARHGDIB, MDM2, PRKCI, AFAP1, CAV2, TRIP10, MTSS1, PAK2, SNCA, FYN, TRPV4, PDPK1,
AIP, TFG, ARRB1, RPS6KB2, SH3GL1, FIP1L1, ANXA1, STAP2, PTK2B, FUBP1, HCN4, STAT5B, DNM1, VAV3, THRAP3, PLEKHG2, EFS, TGFBR2, CORO7, DAPP1, AKT1, APP, SPRY2, FCRL3, GABRG2,
SHC1, FNBP1, PAG1, FBXO5, CDK4, PLSCR1, RRAS, SYNJ2, MAPT, TRIP4, NOS2, HSP90AB1, GRB10, RGS16, ZC3H4, ZAP70, TIAM1, CNN2, GLRB, KCNJ3, JAK2, ARHGAP35, RAPGEF1, NGEF, FHIT,
SORBS1, BCAR1, LCK, UGT2B7, PTEN, AR, YWHAZ, SFPQ, NAPG, GSN, GAST, MPZL1, RPS6KB1, INPPL1, ARAF, NPHP1, PTPRA, PRKCD, LYN, DVL2, RAC1, GRK2, CELF2, PPP2CA, CSF2RB,
GIT1, PDCD6IP, SH3GLB1, CTNND1, JUP, CD46, PKD1, TRPV1, HNF4A, EMD, CACNA1C, DGKA, KDR, TKT, PFN1, EPHB2, PRKD1, GRIN1, PXN, SPTAN1, ITGB3, IGF1R, SDC2, CEACAM1, GAPDH,
ESR1, ANXA2, TNS3, NOS3, PROM1, ADAM12, ROCK2, GRB2, DDR2, CDKN1B, KIT, L1CAM, NCKIPSD, LASP1, OCLN, CHRNA7, TRIP6, AP2B1, G6PD, PRDX1, PTK2, SH3PXD2B, CLTC, KCNA3, CD33,
GAB2, MYH9, GRIN2A, BDKRB2, BTK, VAV2, CBL, ADAM15, HNRNPK, RPS6KA3, VIL1, DOK1, ABLIM1, RAF1, KHSRP, HLA-A, PLCG2, TRPC3, ABL1, CNN3, TERT, PLCG1, HCN2, PIP5K1C, KCNJ1,
ATXN2L, ARHGAP12, RACK1, CHN2, MAP1B, WASF1, LMTK1, HCRTR1, CDH2
